# SHORT-RIB THORACIC DYSPLASIA

Organism: Homo sapiens
Source: Enrichr library ClinVar 2025
Set type: genes associated with a disease
Resource: https://www.ncbi.nlm.nih.gov/clinvar/

Genes (22):
ABCG5 CEP120 DYNC2H1 DYNC2I1 DYNC2I2 DYNC2LI1 DYNLT2B EVC EVC2 IFT172 IFT43 IFT52 IFT54 IFT81 INTU KIAA0586 KIAA0753 MATN3 NEK1 TTC21B UCP3 WDR35
